Organism: Arabidopsis thaliana
Source: Gene Ontology annotations
Aspect: molecular function
Further genes annotated only to more specific terms: 1230
Evidence codes: IEA electronic annotation

Genes annotated directly: enables, IEA (18):
ATM AT3G04050 AT5G63680 AT3G17770 GALK NHO1 AT5G56350 NADK2 PKP-ALPHA AT1G48430 CK1 NADK3 AT4G30310 AT5G08570 AT3G55650 AT3G25960 AT4G26390 GalAK

GO term: phosphotransferase activity, alcohol group as acceptor
Catalysis of the transfer of a phosphorus-containing group from one compound (donor) to an alcohol group (acceptor).
Identifier: GO:0016773
Parent terms: is a transferase activity, transferring phosphorus-containing groups
Child terms with annotated genes: tRNA 2'-phosphotransferase activity (2); NAD+ kinase activity (4); adenylylsulfate kinase activity (8); choline kinase activity (3); dephospho-CoA kinase activity (2); ATP-dependent diacylglycerol kinase activity (7); dolichol kinase activity (1); ethanolamine kinase activity (4); galactokinase activity (3); glycerol kinase activity (1); glycerone kinase activity (2); hexokinase activity (15); homoserine kinase activity (1); hydroxyethylthiazole kinase activity (1); mevalonate kinase activity (1); pantothenate kinase activity (2); protein kinase activity (1092); pyruvate kinase activity (14); ribokinase activity (1); shikimate kinase activity (2); D-xylulokinase activity (1); phosphofructokinase activity (12); pyridoxal kinase activity (1); sphingosine kinase activity (4); riboflavin kinase activity (1); glycerate kinase activity (1); hydroxymethylpyrimidine kinase activity (1); phosphoribulokinase activity (1); lipid-A 4'-kinase activity (1); L-arabinokinase activity (2); inositol 3-kinase activity (1); D-ribulokinase activity (2); nucleoside kinase activity (7); NADH kinase activity (2); LPPG:FO 2-phospho-L-lactate transferase activity (1); gluconokinase activity (1); S-methyl-5-thioribose kinase activity (1); galacturonokinase activity (1); glucuronokinase activity (2); fucokinase activity (1); pseudouridine kinase activity (1); 4-(cytidine 5'-diphospho)-2-C-methyl-D-erythritol kinase activity (1); polynucleotide 5'-hydroxyl-kinase activity (4); inositol tetrakisphosphate kinase activity (7); inositol trisphosphate kinase activity (6); prenol kinase activity (1); phosphatidylinositol kinase activity (32); protein-ribulosamine 3-kinase activity (1); inositol pentakisphosphate kinase activity (8)
